# transferase activity, transferring hexosyl groups (GO:0016758)

Organism: Caenorhabditis elegans
Source: WormEnrichr library Coexpression Predicted GO Molecular Function 2018
Set type: genes predicted for the term from their co-expression with genes already linked to it

Genes (111):
zipt-2.1, pcp-2, pfut-1, cpz-2, cdf-2, endu-1, dhcr-24, dpyd-1, slc-36.2, inx-15, sgk-1, kgb-1, kmo-1, ctl-2, hgo-1, gst-42, nhr-8, F26E4.3, aqp-4, ugt-46, unc-98, sek-6, lgc-44, ugt-8, hex-2,
slc-9B.2, ugt-51, ugt-9, hmit-1.3, Y105C5A.24, qdpr-1, nhx-2, ugt-48, lin-18, hprt-1, inx-12, gcst-1, ugt-16, slcf-1, ugt-17, plpp-1.2, ugt-58, F41E7.2, C31H5.6, gpa-17, K07E3.4, klo-1, inx-16, pept-1, ctsa-4.1,
nhx-3, daf-22, pcp-3, ugt-66, ugt-25, ceeh-1, ugt-12, ctsa-3.1, W02B12.1, mdl-1, maoc-1, fut-8, ctsa-1.1, eppl-1, soc-2, pbo-4, zipt-13, cyp-33E2, fut-1, Y32F6B.1, ceeh-2, C45E5.1, ugt-21, F56F10.1, AC3.5,
apy-1, C26B9.5, gba-1, pgp-3, gst-20, bre-1, gcp-2.1, ctsa-2, gst-10, ugt-5, galt-1, R09F10.1, inx-17, dhs-3, haf-4, B0252.1, alh-12, nhx-9, best-14, dhs-21, exc-15, R07E3.1, inx-13, atf-4, ugt-54,
C05C8.7, srp-6, mct-4, ges-1, pcp-1, hpd-1, sulp-8, ZC190.4, tdo-2, ZC443.1, ugt-2
